spinocerebellar ataxia 45
Rattus norvegicus, Alliance of Genome Resources disease annotations

An autosomal dominant cerebellar ataxia that has material basis in heterozygous mutation in the FAT2 gene on chromosome 5q33.

Identifier: DOID:0080287
Synonyms: FAT2-RELATED CONDITION; SCA45; spinocerebellar ataxia type 45
Parent terms: is a autosomal dominant cerebellar ataxia
Evidence codes: IEA electronic annotation

Associated genes (1):
- Fat2 (FAT atypical cadherin 2): implicated via orthology, IEA based on FAT2 (Hsa)
